# Horsepox virus HSPV036 (serine protease inhibitor-like protein)

Organism: Homo sapiens
Source: Enrichr library Virus-Host PPI P-HIPSTer 2020
Set type: human proteins that interact, or are predicted to interact, with a virus or viral protein
Resource: http://phipster.org/

Genes (23):
- APP (amyloid beta precursor protein)
- BRCA1 (BRCA1 DNA repair associated)
- EP300 (EP300 lysine acetyltransferase)
- FN1 (fibronectin 1)
- GRB2 (growth factor receptor bound protein 2)
- KLK7 (kallikrein related peptidase 7)
- LPA (lipoprotein(a))
- NPM1 (nucleophosmin 1)
- PLAU (plasminogen activator, urokinase)
- PRSS3P2 (PRSS3 pseudogene 2)
- SERPINA12 (serpin family A member 12)
- SERPINE1 (serpin family E member 1)
- SERPINE2 (serpin family E member 2)
- SERPINI1 (serpin family I member 1)
- SFN (stratifin)
- SRC (SRC proto-oncogene, non-receptor tyrosine kinase)
- STAT1 (signal transducer and activator of transcription 1)
- YWHAB (tyrosine 3-monooxygenase/tryptophan 5-monooxygenase activation protein beta)
- YWHAE (tyrosine 3-monooxygenase/tryptophan 5-monooxygenase activation protein epsilon)
- YWHAG (tyrosine 3-monooxygenase/tryptophan 5-monooxygenase activation protein gamma)
- YWHAH (tyrosine 3-monooxygenase/tryptophan 5-monooxygenase activation protein eta)
- YWHAQ (tyrosine 3-monooxygenase/tryptophan 5-monooxygenase activation protein theta)
- YWHAZ (tyrosine 3-monooxygenase/tryptophan 5-monooxygenase activation protein zeta)
